anon-WO0140519.238 (Dynein axonemal assembly factor 6)
Drosophila melanogaster, TFLink, small- and large-scale evidence

Targets (9):
- Sox102F (Sox102F)
- CaBP1 (calcium-binding protein 1)
- HmgZ (HMG protein Z)
- gw (gawky)
- SpdS (Spermidine Synthase)
- Asator (asator)
- plexA-RB
- PlexA (Plexin A)
- Calr (Calreticulin)
